# Mixed Gliomas

Organism: Homo sapiens
Source: Harmonizome dataset DisGeNET Gene-Disease Associations
Set type: disease
Association: gene-disease associations curated from genetic association studies
Measurement: genetic association by data aggregation from genome-wide association and other genetic association studies

Genes (75):
- ACVR1 (activin A receptor type 1)
- APOD (apolipoprotein D)
- ATP1B2 (ATPase Na+/K+ transporting subunit beta 2)
- ATRX (ATRX chromatin remodeler)
- BMI1 (BMI1 proto-oncogene, polycomb ring finger)
- BRAF (B-Raf proto-oncogene, serine/threonine kinase)
- BRCA2 (BRCA2 DNA repair associated)
- CAT (catalase)
- CCR4 (C-C motif chemokine receptor 4)
- CDKN2A (cyclin dependent kinase inhibitor 2A)
- CDKN2B (cyclin dependent kinase inhibitor 2B)
- CHI3L1 (chitinase 3 like 1)
- CLCN2 (chloride voltage-gated channel 2)
- CLCN3 (Cl-/H+ antiporter 3)
- CLCN5 (Cl-/H+ antiporter 5)
- DMXL1 (Dmx like 1)
- ERBB2 (erb-b2 receptor tyrosine kinase 2)
- FAM107A (family with sequence similarity 107 member A)
- FBXW7 (F-box and WD repeat domain containing 7)
- FGF2 (fibroblast growth factor 2)
- FGFR1 (fibroblast growth factor receptor 1)
- FTH1 (ferritin heavy chain 1)
- GDNF (glial cell derived neurotrophic factor)
- GSTP1 (glutathione S-transferase pi 1)
- H3-3A (H3.3 histone A)
- H3C2 (H3 clustered histone 2)
- HLA-A (major histocompatibility complex, class I, A)
- HLA-B (major histocompatibility complex, class I, B)
- HLA-C (major histocompatibility complex, class I, C)
- HMGN5 (high mobility group nucleosome binding domain 5)
- HRAS (HRas proto-oncogene, GTPase)
- IDH1 (isocitrate dehydrogenase (NADP(+)) 1)
- IL12A (interleukin 12A)
- IL12B (interleukin 12B)
- MDK (midkine)
- MGMT (O-6-methylguanine-DNA methyltransferase)
- MIB1 (MIB E3 ubiquitin protein ligase 1)
- MKI67 (marker of proliferation Ki-67)
- MYB (MYB proto-oncogene, transcription factor)
- MYBL1 (MYB proto-oncogene like 1)
- MYLK (myosin light chain kinase)
- NF1 (neurofibromin 1)
- NOS1 (nitric oxide synthase 1)
- NOS2 (nitric oxide synthase 2)
- NTRK1 (neurotrophic receptor tyrosine kinase 1)
- NTRK2 (neurotrophic receptor tyrosine kinase 2)
- NTRK3 (neurotrophic receptor tyrosine kinase 3)
- PCNA (proliferating cell nuclear antigen)
- PDGFRA (platelet derived growth factor receptor alpha)
- PHLDB1 (pleckstrin homology like domain family B member 1)
- PLK1 (polo like kinase 1)
- POT1 (protection of telomeres 1)
- PPM1D (protein phosphatase, Mg2+/Mn2+ dependent 1D)
- PSD3 (pleckstrin and Sec7 domain containing 3)
- PTEN (phosphatase and tensin homolog)
- PTGS2 (prostaglandin-endoperoxide synthase 2)
- QKI (QKI, KH domain containing RNA binding)
- RAF1 (Raf-1 proto-oncogene, serine/threonine kinase)
- ROS1 (ROS proto-oncogene 1, receptor tyrosine kinase)
- RTEL1 (regulator of telomere elongation helicase 1)
- SLC5A5 (solute carrier family 5 member 5)
- SOD1 (superoxide dismutase 1)
- SPP1 (secreted phosphoprotein 1)
- STMN1 (stathmin 1)
- SUZ12 (SUZ12 polycomb repressive complex 2 subunit)
- TERT (telomerase reverse transcriptase)
- TFRC (transferrin receptor)
- TNF (tumor necrosis factor)
- TNFSF10 (TNF superfamily member 10)
- TOP2A (DNA topoisomerase II alpha)
- TP53 (tumor protein p53)
- TRIM29 (tripartite motif containing 29)
- XAF1 (XIAP associated factor 1)
- XBP1 (X-box binding protein 1)
- XRCC1 (X-ray repair cross complementing 1)

Link: https://www.disgenet.org/browser/0/1/0/C0259783
